Organism: Homo sapiens
Source: miEAA, GO Annotations indirect mature

microRNAs (13):
hsa-miR-4753-3p, hsa-miR-150-5p, hsa-miR-4715-3p, hsa-miR-615-3p, hsa-miR-216b-5p, hsa-miR-3064-3p, hsa-miR-483-3p, hsa-miR-8063, hsa-miR-4776-3p, hsa-miR-155-5p, hsa-miR-130b-5p, hsa-miR-186-3p, hsa-miR-6749-3p

microRNA set: methylmalonyl-CoA mutase activity (GO:0004494)
